PLOD3 (Homo sapiens): relations recorded in curated interaction databases

PLOD3 interacts with AHNAK (BioGRID) [PMID 33961781]; ANLN (BioGRID) [PMID 31586073]; AURKB (BioGRID) [PMID 31586073]; BCAR1 (IntAct) [PMID 28007913]; BRCA1 (BioGRID) [PMID 34591612]; C1QA (BioGRID) [PMID 33961781]; C1QTNF1 (BioGRID) [PMID 33961781]; C1QTNF6 (BioGRID) [PMID 33961781]; C1QTNF8 (BioGRID) [PMID 33961781]; C1QTNF9B (BioGRID) [PMID 33961781]; CALR3 (BioGRID) [PMID 34079125]; CALU (BioGRID) [PMID 34079125]; CAND1 (IntAct/BioGRID) [PMID 21145461]; CCDC85B (IntAct/BioGRID/HPRD) [PMID 16189514]; CCND2 (BioGRID) [PMID 27371349]; CDC34 (BioGRID) [PMID 29564676]; CFTR (IntAct) [PMID 31324722]; CHMP4C (BioGRID) [PMID 31586073]; CLEC14A (BioGRID) [PMID 23979707]; CLEC16A (BioGRID) [PMID 36538041]; CNKSR3 (BioGRID) [PMID 33961781]; COIL (IntAct/BioGRID) [PMID 32296183]; COL12A1 (BioGRID) [PMID 33961781]; COL13A1 (BioGRID) [PMID 33961781]; COL16A1 (BioGRID) [PMID 33961781].
PLOD3 interacts with COL17A1 (IntAct/BioGRID) [PMID 32296183]; COL18A1 (BioGRID) [PMID 33961781]; COL1A1 (IntAct) [PMID 26848503]; COL21A1 (BioGRID) [PMID 33961781]; COL23A1 (BioGRID) [PMID 33961781]; COL4A1 (BioGRID) [PMID 33961781]; COL4A2 (BioGRID) [PMID 33961781]; COL4A6 (BioGRID) [PMID 33961781]; COL6A1 (BioGRID) [PMID 33961781]; COL6A2 (BioGRID) [PMID 33961781]; COL9A2 (BioGRID) [PMID 33961781]; COL9A3 (BioGRID) [PMID 33961781]; COLEC10 (BioGRID) [PMID 33961781]; COLEC11 (BioGRID) [PMID 33961781]; COLGALT1 (BioGRID) [PMID 26344197, 33961781]; COLGALT2 (BioGRID) [PMID 33961781]; COLQ (BioGRID) [PMID 33961781]; CPT1A (BioGRID) [PMID 31536960]; CRIP3 (IntAct/BioGRID) [PMID 32296183]; CTSB (BioGRID) [PMID 34709727]; CTSL (BioGRID) [PMID 34709727]; CTSS (BioGRID) [PMID 34709727]; CUL3 (IntAct/BioGRID) [PMID 21145461, 35563538]; CYLD (BioGRID) [PMID 31067453]; DDX1 (BioGRID) [PMID 22939629].
PLOD3 interacts with DHX16 (IntAct/BioGRID) [PMID 30021884]; DNAJB11 (BioGRID) [PMID 33957083]; DNAJB12 (BioGRID) [PMID 33957083]; DNAJB9 (BioGRID) [PMID 33957083]; DNAJC10 (BioGRID) [PMID 33957083]; DNAJC3 (BioGRID) [PMID 33957083]; DNAJC30 (BioGRID) [PMID 33957083]; DPF2 (BioGRID) [PMID 28533407]; DPP4 (BioGRID) [PMID 34709727]; DPPA2 (IntAct/BioGRID/HPRD) [PMID 16189514]; DYNC1H1 (BioGRID) [PMID 22939629]; DYNLRB1 (BioGRID) [PMID 22939629]; E2F1 (BIND) [PMID 12808131]; EEF1B2 (BioGRID) [PMID 22939629]; EEF1G (BioGRID) [PMID 22939629]; EFHC2 (IntAct/BioGRID) [PMID 25416956, 25910212, 29892012, 31515488, 32296183]; EFTUD2 (BioGRID) [PMID 28515276]; EGLN3 (BioGRID) [PMID 26972000]; EHMT2 (IntAct/BioGRID/HPRD) [PMID 16189514, 25416956, 25910212, 26028330, 32296183]; EMC2 (BioGRID) [PMID 27342126]; EPHA10 (IntAct/BioGRID) [PMID 35384245]; EPHA7 (BioGRID) [PMID 33961781]; ESR1 (IntAct/BioGRID) [PMID 25604459, 31527615]; EZH2 (BioGRID) [PMID 36517590]; FAM153A (BioGRID/HPRD) [PMID 16189514].
PLOD3 interacts with FBXO2 (BioGRID) [PMID 33961781]; FBXO6 (IntAct/BioGRID) [PMID 22268729, 30833792, 32409323]; FLYWCH1 (BioGRID) [PMID 33961781]; GABARAPL1 (IntAct) [PMID 20562859]; GABARAPL2 (IntAct) [PMID 20562859]; GEN1 (BioGRID) [PMID 33961781]; GLDC (BioGRID) [PMID 34244482]; HADHA (BioGRID) [PMID 22939629]; HADHB (BioGRID) [PMID 31536960]; HNRNPA1 (BioGRID) [PMID 17643375]; HNRNPH1 (BioGRID) [PMID 33961781, 35271311]; HNRNPH2 (IntAct/BioGRID) [PMID 26496610, 33961781]; HSPA5 (BioGRID) [PMID 33957083]; HSPD1 (BioGRID) [PMID 22939629]; IKBKE (BioGRID) [PMID 36736316]; IP6K2 (IntAct/BioGRID) [PMID 32296183]; ISG15 (BioGRID) [PMID 16009940]; KCTD9 (IntAct/BioGRID) [PMID 32296183]; KHNYN (IntAct/BioGRID) [PMID 32296183]; KIF14 (BioGRID) [PMID 31586073]; KLHL22 (BioGRID) [PMID 33961781]; L3MBTL3 (IntAct/BioGRID) [PMID 32296183]; LAIR2 (BioGRID) [PMID 33961781]; LINC00839 (BioGRID) [PMID 30631154]; LRRC59 (BioGRID) [PMID 34079125].
PLOD3 interacts with LYG2 (BioGRID) [PMID 33961781]; MAP1LC3A (IntAct) [PMID 20562859]; MARCO (BioGRID) [PMID 33961781]; MAX (BIND) [PMID 12808131]; MMP2 (BioGRID) [PMID 33961781]; MYC (BIND/IntAct/BioGRID) [PMID 12808131, 17314511]; NAB2 (IntAct/BioGRID) [PMID 32296183]; NBR1 (BioGRID) [PMID 33545068]; NEK4 (IntAct/BioGRID) [PMID 25798074]; NTRK1 (BioGRID) [PMID 25921289]; NUDCD1 (IntAct) [PMID 29021621]; NUPR1 (BioGRID) [PMID 32780723]; PCBP3 (BioGRID) [PMID 33961781]; PDIA4 (BioGRID) [PMID 34079125]; PLOD1 (BioGRID) [PMID 33961781]; PLOD2 (BioGRID) [PMID 33961781]; PML (IntAct/BioGRID) [PMID 26496610]; POR (BioGRID) [PMID 26344197]; PPM1A (BioGRID) [PMID 35831314]; PPP4C (BioGRID) [PMID 19156129]; PRCC (BioGRID) [PMID 33961781]; PRKN (BioGRID) [PMID 35509820]; PRRC2B (BioGRID) [PMID 33961781]; PTPRN (IntAct/BioGRID) [PMID 27880917]; PTPRO (BioGRID) [PMID 28675297].
PLOD3 interacts with RAB3IP (IntAct/BioGRID) [PMID 21516116, 25416956, 25910212, 29892012]; RALY (IntAct/BioGRID) [PMID 32296183]; RBM6 (BioGRID) [PMID 33961781]; RHOU (BioGRID) [PMID 26598620]; RHOXF2 (IntAct/BioGRID/HPRD) [PMID 16189514]; RITA1 (BioGRID) [PMID 33961781]; RRAGA (BioGRID) [PMID 35831314]; SCARA3 (BioGRID) [PMID 33961781]; SEC61B (BioGRID) [PMID 34079125]; SIRT6 (BioGRID) [PMID 34244565]; SORBS3 (IntAct/BioGRID) [PMID 32296183]; SYNE3 (BioGRID) [PMID 34079125]; TAF1 (BIND) [PMID 12808131]; TCTN2 (IntAct/BioGRID) [PMID 26638075]; TCTN3 (IntAct/BioGRID) [PMID 26638075]; TECPR1 (IntAct/BioGRID) [PMID 20562859]; TGM2 (IntAct/BioGRID) [PMID 26496610]; TGOLN2 (BioGRID) [PMID 35696571]; THNSL1 (BioGRID) [PMID 33961781]; TMEM106B (BioGRID) [PMID 33545068]; TMEM259 (IntAct/BioGRID) [PMID 30021884]; TNIP2 (BioGRID) [PMID 27609421]; TOMM22 (BioGRID) [PMID 31536960]; TOMM40 (BioGRID) [PMID 31536960]; TOMM5 (BioGRID) [PMID 31536960].
PLOD3 interacts with TOP3B (BioGRID) [PMID 35748872]; TP53 (IntAct/BioGRID) [PMID 22653443, 32807901]; TRIM25 (BioGRID) [PMID 29117863]; TRIM67 (BioGRID) [PMID 36215168]; VAPA (BioGRID) [PMID 34079125]; VDAC1 (BioGRID) [PMID 31536960]; VDAC2 (BioGRID) [PMID 31536960]; VDAC3 (BioGRID) [PMID 31536960]; VHL (BioGRID) [PMID 21942715]; VIPAS39 (BioGRID) [PMID 33961781]; VPS33B (BioGRID) [PMID 33961781]; WDR76 (BioGRID) [PMID 31353912]; YAF2 (BioGRID) [PMID 27684187]; ZNF620 (IntAct/BioGRID) [PMID 32296183]; ZRANB1 (BioGRID) [PMID 35944360].
PLOD3 is in a complex with ADIPOQ (CORUM) [PMID 28428430]; COLGALT1 (CORUM) [PMID 28428430].